glutamate-5-semialdehyde dehydrogenase (NADP+) activity
Aspergillus nidulans FGSC A4, Gene Ontology annotations

Catalysis of the reaction: L-glutamate 5-semialdehyde + NADP+ + phosphate = L-glutamyl 5-phosphate + H+ + NADPH.

Identifier: GO:0004350
Synonyms: glutamate-phosphate reductase activity; glutamylphosphate reductase activity
Parent terms: is a oxidoreductase activity, acting on the aldehyde or oxo group of donors, NAD or NADP as acceptor
Aspect: molecular function
Evidence codes: IBA biological aspect of ancestor; IEA electronic annotation

Genes annotated directly (1):
- ANIA_05799 (glutamate-5-semialdehyde dehydrogenase): enables, IBA; IEA
